peritoneum cancer
Homo sapiens, Harmonizome dataset DISEASES Text-mining Gene-Disease Association Evidence Scores

An organ system cancer that is located in the peritoneum. (Human Disease Ontology, DOID_1725)

Set type: disease
Association: gene-disease associations from automated text-mining of biomedical literature
Measurement: association by text-mining

Genes (56):
CALB2, KAZALD1, CDC50B, KRT5, CLDN15, MAPK13, RAB25, PTGER4, EFEMP2, MUC4, BCAM, WT1, BIRC5, CDH11, FXYD1, PDGFRB, NME1, PIN1, PDGFRA, PDPN, XIAP, RICTOR, FUT4, SPHK1, CCNE1,
CFB, FABP4, THBD, IGF2, CD86, KRT20, HAS1, MAF, PIP, MUC1, MCAM, MC1R, EGFR, KRT7, MTOR, TYRO3, MSLN, HPSE, HLA-G, DIABLO, ANGPT1, EIF4EBP1, KRT18, CD24, CDK1,
CDKN2A, TAP1, NOTCH3, SAA1, IL6, HMGB1
